# HES5

Organism: Homo sapiens
Source: Harmonizome dataset JASPAR Predicted Human Transcription Factor Targets 2025
Set type: transcription factor
Association: target gene-transcription factor associations predicted using known transcription factor binding site motifs
Measurement: association by computational motif search

hes family bHLH transcription factor 5. This gene encodes a member of a family of basic helix-loop-helix transcriptional repressors. The protein product of this gene, which is activated downstream of the Notch pathway, regulates cell differentiation in multiple tissues. Disruptions in the normal expression of this gene have been associated with developmental diseases and cancer. [provided by RefSeq, Dec 2008] (NCBI Entrez Gene Database, 388585)

Genes (2500):
QTGAL, ASMTL, POTEH, CERS1, POTEB3, POTEM, H4C15, ADGRB2, EPS8L2, GET4, TEX28, TKTL1, SRMS, ZZZ3, DDX18, USP9Y, SCO2, ACHE, ADCY9, H3C13, ZNF565, FAM184B, LONP1, ENO1, FAM174C,
LRIG3, SLC7A5, TRIM50, FKBP6, TRIM74, NUDT14, MRPL23, PINX1, CSF2RA, GNPTG, UBL4A, TCF3, PGRMC2, LRFN4, GRK5, ZNF787, SLC25A31, CIART, HRAS, SLCO4A1, SAP25, MMP21, COMMD3-BMI1, RNF212, CPLX3,
AMDHD2, GATD1, MAP7D2, ARC, NHLRC1, FOXRED2, PIWIL1, ANKRD37, HOXA4, NPIPA2, QKI, ATOX1, ZC3HAV1L, PTGES2, ANAPC4, COLEC12, FOXK2, SCGB1D1, ZNF438, ACACA, TADA2A, SMIM29, PGLYRP1, SUMO2, EBF3,
SLIT3, NLRP3, CRELD1, ABCA2, BLTP2, DPEP3, ZBTB21, TRMT2A, COX20, TGFBRAP1, PUDP, MYO1E, KRTAP2-3, RNF166, CTU2, FZD9, TMEM263, ZNF692, RALGDS, USP32, TARBP1, FAM78A, RPUSD1, TRPM7, KCNH2,
BEX2, ATP9B, FNDC10, CFAP99, VPS26C, CMC4, ARHGAP35, UBE2J2, MPC1L, PLD6, LAMP1, GTPBP6, NKIRAS1, SPNS1, MZB1, SUPT20HL2, CERS3, ABCB6, FRAT2, CST7, IGF1R, LCORL, THRB, PATZ1, TRPV3,
TXN2, IL3RA, GIGYF1, SACK1F, RRP1B, ILF3, CDC16, MCRIP1, AK8, LMBR1, SNX32, GALNS, SYCP2, SNAI1, USP48, NAPSA, AATF, HS3ST3A1, WFDC1, MACROD1, YDJC, ARFGAP3, OBP2A, PNMA6E, ENOX1,
TIGD5, TMEM170B, GRSF1, UBE2R2, CCDC6, H3C7, XYLT2, GRM2, PYCR3, STC2, GTF2A1, SPHKAP, PRDM15, HERC3, CTBP1, PTGR3, SALL3, ITGB2, NPTX2, STXBP6, PDXK, CAMTA2, CLDN3, ZNF667, KLF15,
FBXO41, RGS9BP, PLCXD1, TSR3, CHST12, KDELR2, TFDP1, ALPL, HSF5, HNRNPC, H6PD, DYNLL1, PLA2G12A, MTSS2, THAP7, CHTF18, H2AZ2, RAB11FIP3, CASKIN1, TEC, DENND1A, MAFA, CA6, PDZD8, HOOK3,
CHORDC1, MOCOS, COL23A1, MTCL1, KRTAP2-2, GRIN2B, KDM2A, UQCR11, ANKRD16, AK7, LGALS3, MRPL41, GOLGA8A, PFKL, ZNF367, PPIF, BRF1, WNT10A, ANKRD30BL, C1QTNF8, SVIL, HMGA2, MAJIN, PWWP2B, TRIM71,
IQANK1, AKAP17A, SLC6A16, SF1, RNASEH1, NR2F6, TRIM35, GPR26, ABCA3, GNAZ, DMBX1, MAP3K2, GSG1L, STK39, P2RY1, PRKCA, CCDC166, MNX1, H2AC19, NUP210, FAM81A, ENTREP2, PPP2R3B, SETD2, CBX7,
DBI, BRCC3, SYDE2, LYNX1, TCTA, LRP11, ZNRF2, CCDC169-SOHLH2, PPP1R1B, CATSPERD, NOP14, GRK4, RRP7A, MAPK8, TRPM2, MTHFR, RNF227, SPG21, CLN6, GLYR1, COL6A2, SAYSD1, BAX, PGM2, DVL2,
SRPX, PHC3, CD81, FADS2, CD248, ACTR3C, ARID3A, CLCN6, FAM47E-STBD1, ATP5MC1, GGT6, SLTM, GATA5, GNPDA1, SLC25A22, LAMTOR5, SHISA8, NKX6-3, TRAF3, BIVM-ERCC5, BIVM, FN3K, C2CD2, EN2, SLC29A4,
RALGAPA2, FNIP1, DLL4, CDC37, APLN, ZNF239, RBBP7, GSTT4, IL34, BAHCC1, BRSK2, UBXN6, HSF4, ARHGDIG, C1QC, LPIN2, CACUL1, DGCR6L, OLFML2A, DAZAP1, ZNF57, GNB4, CLCN7, TMEM185B, PPA1,
HELT, WFIKKN1, PPFIA4, TPRA1, AGRP, MYDGF, GPR155, POU2F2, TMEM171, AMIGO1, S100A9, JTB, CPT1A, SLC6A7, DDHD1, TDRD9, ATP5MJ, TPTE, DZIP1, ISG15, SGMS1, PLAGL1, SCARA3, SKIL, WDR87,
TSPAN7, UBALD1, ZFPM1, PTPMT1, PIP4K2A, SIPA1L3, RAD23A, ARHGEF18, EGR1, LMTK3, NOM1, ARHGAP20, USP2, MCM7, CBFA2T2, INSR, LCN10, LOC102724652, IKZF2, SCD, KRT38, NRARP, RNASEH2A, PEX5L, SPTY2D1,
SFTPA2, CLIC1, CEBPA, LRRC14B, TSNARE1, RSL1D1, MLH3, TNRC6C, FMNL3, NGB, RAPSN, NPPC, DYRK1B, MBNL3, HLX, ZNF124, FAM178B, APRT, COA7, CLDN14, NEURL2, POU2F1, PRDX3, CFH, SLC25A33,
PLXNA3, SYCE1, DERL3, SORT1, ULK3, IGFBP7, ZNF653, SLC39A13-AS1, HOOK1, ADAMTS13, CCDC85C, PLIN4, SDK1, PLD3, EPPK1, PITPNM2, PMVK, EFNA3, PRR18, INO80, MRPL40, TP53I11, NUDT8, ATP6V1E2, PTF1A,
ATP6V1B2, PHF10, IDH2, ATP2B3, RNASET2, ARFRP1, IHH, LHX4, CSTB, ASNS, PYGL, FBXL20, DTNB, SYN1, ZNF497, MMAB, MOAP1, LYSET, MAMDC4, FSTL4, SRXN1, MAP6D1, RNF39, ALYREF, SLC38A1,
PPTC7, MMP28, LGALS12, PTK2, NCOR2, KCTD11, ALOX15, CARNMT1, CUL5, PSMA1, PDE3B, KLF4, TRIP12, ADAP1, H2AC11, PDE4A, NPDC1, PNCK, FBH1, IGSF9B, BARX1, DCAF11, CDC25B, CENPB, PRPSAP1,
RASGEF1A, CHCHD4, TMEM43, UBE2E2, ZMYND19, SNRPA, EHMT2, KHDRBS3, ISM2, SAPCD2, PYGO1, LPCAT1, RBM15, TUBGCP3, MAPT, TECPR1, ITM2C, HNRNPD, EPB41L2, TPM1, PER1, RAB3A, SLC2A1, MCRIP2, SAFB,
LRRC24, JPT2, BHLHA15, SMOX, ADAMTS17, UBE2Q1, RGMA, SFXN4, POTEC, ATL3, EIF4H, RETREG1, RTP5, CHD6, DNPEP, PMEPA1, DDTL, PTK2B, DNAAF2, LDAH, ERG, ABCC3, REPS1, NKX6-2, TMEM169,
MICAL3, TRAF7, ARHGDIA, CAMSAP1, KATNAL2, SERGEF, PPP1R3G, HSPG2, HMX1, TRIP13, DOK7, NDRG3, FASN, MYO5B, ZNF638, SMIM10L2B, VSX1, ANKS3, DNAAF8, GSR, USF2, NES, ARRDC1, KLF16, RASD1,
GK5, PDZD4, FBRS, NUP62, RAPGEF1, SEPHS1, LONRF2, GGTLC1, TRADD, PPP4R1, EBF4, MCC, HM13, CADPS2, FBXW4, AKR7A3, MAP2K2, FAM236C, GGTLC2, GABBR2, GFOD2, PIK3R1, CCDC51, TMA7, ZNF236,
ZXDC, EFNA1, STK4, POTEJ, CIAO3, RNF170, FRYL, LYNX1-SLURP2, OPN1MW3, STMN1, GTF3A, IFRD2, CENPM, SMIM45, GALP, TSPY10, RBMY1D, PDPK1, NT5C, UCKL1, LY6D, PTPRS, PRTN3, TBC1D3G, SHMT1,
SLC35H1, CFAP276, HGH1, SOX11, PNMA6A, ASCL2, MATCAP2, PDPR, TRIP6, IP6K1, XPO5, ISOC2, TULP4, CDV3, TMEM204, CCNYL1, KLHL42, INO80C, DENND2D, DIS3L2, TET3, PERM1, KLRG2, PCDHGA5, FBXO32,
BNIP3, SLC33A2, SLC30A5, HERPUD1, PNMA3, RNF157, POLR3GL, NAT10, NR0B1, SLX1A, SLX1B, SLC25A13, FKBP9, EIF4E, DUT-AS1, ANAPC7, TMEM222, KCNA7, MTCH2, PYCR2, PICALM, SFMBT1, NBPF3, PNMA5, POLR2H,
STAT5A, CHAMP1, DHH, RPL22, RSPO4, FRMD8, FNDC11, SYCE2, CDH15, PRSS53, ATG3, ERN1, ACAD9, GOLGA6L2, COPS9, ATOH1, POMT1, SMAD2, NTN3, CCDC106, BOLA2B, COMTD1, GCC2, AQP6, MIF4GD,
CHID1, PNLDC1, RECQL4, IL13, SEL1L2, PTBP1, RHBDL1, KLRG1, TBCD, BCOR, RRAGB, KDM4B, CHIC2, GTF3C4, ANKRD30A, TMEM258, FEN1, LNC-LBCS, RGS2, PRSS36, STK24, SLC25A19, ANKS1B, RPS6KA5, TPD52L2,
SCRT2, ZFR2, PCDHGA8, PER3, PMPCA, ENTR1, ZNF775, SNX30, RHEB, TGIF2-RAB5IF, SH3GL1, UBE2Q2, DNAJC11, ATIC, PPY, PIP4P1, UBTD1, QRICH2, HSD17B4, PRKAR1B, FHIT, TRAPPC5, KCTD16, YIPF5, TCL1B,
TBC1D15, CBX6, AGPAT3, RAB3GAP2, SCMH1, ALDH2, SLC19A1, ADAMTS18, AOPEP, FTCDNL1, DUSP2, TTLL13, CIBAR1, CTSF, APBB3, SLC35A4, POLA2, CREB3L2, SLC25A23, CD55, SLC25A32, TEF, VWCE, IGF2R, USP6NL,
VEGFB, GRIK4, ARL8A, SLC39A11, TACC3, TMEM116, THAP12, GVQW3, TRMO, FBXO33, CTHRC1, DGLUCY, RHPN1, SLC37A2, JPH1, GFER, LGALS9C, CSNK1G2, ALPP, TNS3, HSPE1, NETO2, ABCG4, LRRC61, MYCBP2,
ABCF1, PNMA8A, HOOK2, PROC, WASHC2A, WASHC2C, MEF2A, CBLN1, RPP25, ADCY8, CENPS-CORT, PARVG, ONECUT1, MRPL45, LRRC37A3, ENOPH1, HNRNPDL, TMEM52, ELOB, DRD4, THAP8, WDR62, MAP2K5, TBC1D20, NCOA3,
ZNF324, CTDP1, MED15, XKR8, BATF3, TRAPPC2L, SCNN1G, NOC3L, KCTD15, UBE2V2, NUBP2, ZMYND12, ERCC6, INPP5D, LATS2, DRC3, ERAP1, CCDC22, HS3ST5, MRGPRG, EPHA8, CALML6, GNG4, NCR3LG1, SP9,
GFM2, NSA2, EPB41L4B, AGO4, SSBP4, PRSS12, PSMB3, PCGF2, CRAMP1, STARD9, MFSD8, CUTA, ATAD1, ARRB1, PIGW, IGF2BP3, ZBED3, KLHL26, UBE2G2, CDK9, FLT3, HEMK2, CAMK1, PPIH, SMTNL1,
VCF2, CBFA2T3, NMT2, SLC35E1, SLC25A43, SLC45A4, IQSEC1, DIPK1A, FBXL13, CDKL5, PPAN-P2RY11, NOL7, CBX2, PTPRN2, HTR7, ZNF316, PBRM1, PKN1, CDCA7L, PM20D2, KBTBD11, RSPH10B2, HMMR, NUDCD2, KCNJ12,
USP36, MIXL1, PBX4, CT55, DNMT1, S1PR2, PCDH10, PDCD2L, ESX1, LY6H, TERT, TSPEAR, OLFM2, HAGH, SLBP, MAPK1, BTBD9, CCM2, DRAXIN, IRF7, CNTN3, HNRNPAB, EZH1, CLUH, STX6,
GPR180, MIER1, DNAI4, RPP40, MTDH, KPNA3, CKMT2, REV3L, SFT2D2, CLSTN1, SLC25A40, NTSR2, ZNF835, RGS12, ZBP1, MCM9, CD164, CPEB2, CXCL16, SHANK2, HACL2, NFIX, SHROOM1, MCAT, ZNF280D,
RAB4A, RABGGTA, GAL3ST3, ZNF496, KIAA1671, PHF20L1, HBA1, HBA2, BRAT1, MRPS35, CEL, TTC13, ZFP90, JAKMIP1, NAT16, HCRT, JMJD4, NFE2L3, KLHL29, GNB1, GRIN3B, SH3D19, FAM53A, TMEM163, EIF3A,
REXO2, BOLL, GOLIM4, NATD1, VPS18, CD47, CGB1, MMACHC, LINGO3, FOXA2, ANKRD18A, ZNF212, FAM163B, GSTZ1, POMT2, APAF1, IKBIP, KLK14, TAF9, AK6, SGSM2, RSPO2, VPS11, SHISA3, RASSF10,
TENT4A, CCDC187, RAPGEF5, HLCS, WDR4, NDUFV3, ZMAT3, MRPL20, OLIG1, RMND5A, HSPE1-MOB4, TIMELESS, JOSD1, RPUSD4, SIRAL1, MRPL52, ABHD18, LOC102724023, TRIO, POLG2, FOXI1, GALNTL6, CENPVL2, PRRT1B, CATSPERT,
ZBTB12, LRRC38, INPP5A, SEPHS2, EME1, GSN, PTGER3, OTUD1, MGAT4D, PDE7A, TICAM1, PODXL2, FBXW5, EXD1, ABITRAM, JAG2, ARSF, KTI12, RASGEF1C, LPAR1, CTSD, ANKRD44, RNF228, ETV1, GSC,
LRRC47, PABPC1, TBX4, TNFSF4, KCNMB4, KCNMA1, SERPINA2, SHB, KCNT1, SS18L2, SPRYD3, HMGA1, ALX3, TRIM8, AGMAT, IRS4, CD300LG, SPNS2, STK25, CCDC69, CCND3, CIDEA, KCNS2, PARD6B, MYPOP,
LRRC10B, ACVR2B, PPIB, THEM6, PIDD1, EXOC3L4, ATXN2, NDUFAB1, REEP1, SMCR8, RIN1, TMEM120B, HUS1, TRAM2, KLF6, SDE2, LHB, STRBP, LY6G6F, CACNA1H, DUSP8, RAP2B, FKBP8, CMIP, HINFP,
TM6SF1, SIGLEC12, RSPH10B, SOX18, ASTN2, SLK, HRH3, FAM171A1, RPS29, BCL7B, FBXO15, GIT1, H2BK1, MIMS1, RNMT, NSMCE4A, RNF144A, PEX10, EEF1AKMT4-ECE2, HTR1D, UBA1, METTL26, CROCC2, LRRFIP1, SLC52A2,
CLEC17A, SORCS3, ELOVL7, SLC12A2, SNX2, GCH1, WEE2, CHRM1, FRMD4B, ABLIM2, CALY, SOX7, AMIGO2, ZNF263, NAPRT, MAD1L1, TIGD2, FAM13A, SEPTIN6, FAM169A, SAMD14, TMEM47, TMEM108, WFDC5, RFLNA,
PGBD5, EMD, FAM90A17, FAM90A16, FAM90A9, FAM90A15, FAM90A20, FAM90A5, FAM90A13, FAM90A8, FAM90A18, FAM90A14, FAM90A3, MSL2, RTL6, GPRC5B, SBK1, DOCK3, GPR101, SLC7A1, TBC1D16, PLS3, RABL3, SKI, IGFBP3,
SLC41A1, SPPL2C, TMEM271, SEMA3G, TFAP4, ABCB10, CABIN1, PSMA7, GRIK3, TBXA2R, GMNN, DMTN, OXCT1, CELSR1, NR3C2, MESP1, ZNF74, ATP7A, PGK1, BRICD5, KIF13B, PPIC, DNAJA1, APTX, MIPOL1,
ANAPC13, OTUD7A, SYNGR1, CCSER2, CD320, NDC1, KIAA2013, MYO7A, ACTR1B, RTKN2, SFRP1, MT1H, ATOH8, SF3A2, PEX11A, WDR93, NKX1-1, ATP9A, BFSP2, POU4F1, DDX49, SLC15A1, DIPK1C, ASB13, PLPP4,
PKMYT1, TMEM44, HROB, ERICH3, GFOD1, SPDYE8, LONRF1, WDR5B, KCNIP2, TRIP4, PCLAF, MYCL, XPA, SURF4, STKLD1, SEC24B, TOM1L2, TEAD4, TENT5B, RILPL1, FA2H, H2BC4, KMT2A, SLC1A7, DNAAF3,
ITGA4, ZNF385D, PRDM5, ASPNAT, BRD9, HMGN4, INSIG1, MAP3K14, LPCAT4, BRI3BP, MGAT5B, TMEM97, ANXA8L1, ATP5ME, RNF187, FHIP2B, IL9R, TENT5A, P4HA1, TMEM131L, PANK4, B3GALNT1, AHNAK2, ABCC4, TMDD1,
LGALSL, SND1, SLC25A6, SULT1A4, GOLGA8M, KPNA1, KIF26B, LMLN, DRC9, DNMT3A, PLXND1, SLC22A16, UGCG, PRSS38, ALS2CL, F8A3, ISCA1, NALCN, SIK2, MARCHF9, RIPK4, DNAJC1, ZFYVE28, RALA, TOLLIP,
HLF, GBX1, RNF149, DNLZ, ANKMY1, ELL, RASA3, PTPN3, PALM2AKAP2, RNASE1, TBC1D24, EEA1, ANKRD36, RNF103-CHMP3, PPP1R35, TONSL, RRBP1, LGALS16, L3MBTL4, H2AZ1, SAMD1, PHIP, B3GAT2, FGF22, NUDT3,
ASB1, GRID1, KANSL1, PRR7, MAP4K2, SLC30A4, ERC2, KIF17, SULT6B1, KYAT1, B4GALT6, PUM1, FXYD2, HSDL1, DNAAF1, NDUFA2, DRD1, RETSAT, RIMS4, ST20-MTHFS, GINM1, ZNF639, ANGEL2, SGPP2, PDHX,
SETD3, CTDSPL, TTC28, ATRNL1, CARD10, PRRC1, CHMP2A, GOT2, TMIE, LOX, WASL, EIF5AL1, CCAR1, HS3ST1, CLPTM1L, GARIN5A, EVPL, KDM5B, ITPKC, S100A10, PRR36, AGRN, SLC15A4, DIPK1B, NLRP1,
ATXN2L, EGFL7, DUSP7, BCLAF1, CRTC1, NAGPA, HORMAD1, RBM14-RBM4, RCAN2, ENTREP1, DNA2, LDHAL6A, NXN, RARRES2, PRKD3, DVL1, POTEI, KCNH6, FLRT1, NMU, ARHGAP45, PRICKLE1, MLLT6, ENHO, OTC,
RPGR, RNF138, DRAM2, PARD6G, ARHGAP12, ANKRD13D, ABR, GPR157, WNT7B, RNASE7, DLGAP3, POLR2L, DMWD, NDUFA3, TLE1, ELOVL2, VDAC1, DPP4, USP28, TMTC4, MAPRE3, ZNF766, SMARCA4, SELENOO, HES4,
NFYB, SLC45A3, LARP6, KLHL38, TBC1D32, BRD1, IRX2, LUC7L2, KCNK12, CTXN1, INPP5K, TAF4, EP400, MMD2, GPR12, PHF7, FAM124A, SMARCC1, RPL12, LRSAM1, RHOA, SNX25, SOCS3, AMDHD1, BMP1,
ADAT2, PEX3, CDK5RAP3, MTHFD1L, RPEL1, HPS5, DYM, DNPH1, YY2, ZNRF3, OLFM1, CMC2, G6PC3, ICAM5, CAPN8, ZBED6, ZC3H11A, ZMYM1, GLDN, STAT5B, KAT5, IL15RA, MAX, MEIOC, HMGN1,
CFAP418, CCDC169, SMKR1, SMYD3, CAPN1, TUBB4A, EZHIP, LY6E, SNX5, IZUMO2, GPM6B, CCN4, WNT2B, CTAGE8, SLC17A2, WDSUB1, RPS23, SYNJ2, CDK20, GPR152, CABP4, ZNF341, BORA, NDUFAF1, CEACAM1,
REV1, PAGE5, SSH3, ALG6, ATXN3, COX18, BCAR1, IL32, GJA3, CAMKK1, EXOSC5, BCKDHA, GBE1, VN1R2, CYB561, MYBBP1A, GMEB1, FAM217B, TMEM132E, RRAGC, RBMY1F, PFN1, PTEN, CIPC, CCER1,
CBLL2, BMAL2, ZNF589, COG5, IMMP2L, UNC13D, PRR3, MAFG, LRRC15, SYT3, PTDSS2, DDX54, IFT122, LHX9, MFNG, PSTPIP1, KLHL34, POLE4, LDHAL6B, TREX2, ZBTB45, JMY, CLPX, SDHAF1, HRH2,
PSME3, ATOH7, RNASEK, ALDH4A1, RHOD, NKX2-5, EIF3K, MAP4K1, TBK1, NDUFA11, FOXM1, TULP3, METTL21A, UBR5, PLPP2, TRAPPC12, GADD45G, SMIM1, GNL1, ABL1, ARHGAP23, OR6B2, HSFX1, SACK1G, HAGHL,
ETF1, DRG2, MPC1, FBF1, CD22, CBARP, ZNF202, TNNI2, TRAP1, TLR2, HSF1, BOP1, RGCC, EIF3E, EMC2, CREBRF, MCIDAS, STK31, KCNE4, UTP18, CT45A8, AMPD3, RBMY1E, NICOL1, RPS19,
CCSAP, MCUR1, VMAC, FBRSL1, UNC93B1, PHC2, PTH1R, NTPCR, DHRS7B, ANKRD34A, TLX2, FGF6, NPM3, GGCT, GAA, SREBF1, BTNL9, KBTBD7, MUC5B, NBEA, ELAC1, MAB21L4, COLGALT1, EVL, CLK3,
TRMT11, NANP, SEMA6D, MOGAT1, AKAP8, FBXL16, HES7, GPHN, UBE3C, RTN4RL2, IL2RB, NBEAL2, SEPTIN11, NHS, CDIP1, RHOT1, PRXL2B, FAM120C, CSAD, CCNE2, TFDP3, IMPA2, SOHLH1, RALB, SSTR5,
DESI2, AFF2, RNASE3, SIK3, DDN, QSOX2, CLNS1A, JMJD8, DHX35, GLP2R, GSG1L2, RGS16, POGLUT2, SIRT1, TNS1, SYNCRIP, LIMK1, GPR176, TUBGCP5, IGFBP2, UNC50, COA5, YBX3, IFT38, MANSC1,
TMEM11, POLR3E, VEZT, FGD6, ZBTB37, MPV17L, PIRT, SPTBN4, SSX2IP, KCNH4, PROK2, KHDRBS1, WEE1, TBC1D28, SPEGNB, ALDH3B1, ADISSP, ARHGAP22, EXOC3, FN3KRP, EXPH5, CYTH4, TMEM276, GNS, TBC1D30,
RAN, CABP7, PDE12, FAM168B, EPRS1, SLC7A2, SPTLC1, UBE2B, CDKL3, EEF1A2, SGSH, KIF2A, TMEM120A, OBI1, GDI1, DSCAM, RTL5, ARHGEF7, MYH7B, MTMR14, ATP2A3, CCDC157, SF3A1, MTFR1, RARRES1,
TGFB3, PCBP1, BRMS1L, CHST8, MPG, PPP1R3B, ZC3H18, NOD2, HNRNPL, SPINT2, PRDM4, PRR33, STK33, LRRC43, ADCY7, LRRC26, PRKAG2, GTPBP3, ANO8, TANC2, UBE2E1, PICK1, RNFT1-DT, DPH1, RAB34,
FMR1NB, NKAIN1, ZG16, UBE3D, RANGRF, PLVAP, TDRD1, DHDDS, RELN, TCF20, NOL9, KCND2, LSP1, GPHA2, PIM3, FJX1, UBE2L3, P4HTM, HS3ST2, SRSF10, ARFGEF2, SUSD6, E2F6, ADAM12, TLE5,
ZNF623, LRRC32, COMP, ZNF469, AGL, TMEM115, MYBL2, MICAL1, QRFP, ZDHHC13, GCAT, BCL2L10, MGST3, RBM15B, NCMAP, FBXL4, ERAS, SGO2, PRM3, FAM149A, RPL19, SELENOP, CPEB1, F2RL3, FAM131C,
ABCC8, CNTLN, INSM1, SERPINB6, MCF2L, BTF3L4, CORO7-PAM16, ACTR5, NKX1-2, CACNA2D2, HSF2BP, CCT6B, TRANK1, CHDH, DNASE1L2, SNF8, GLE1, THOC5, TFRC, BATF2, VPS33A, PXDNL, CCDC85B, PLEKHG2, MYO9A,
MAGT1, CDY1, CDY2A, ZNF250, SULT4A1, AUTS2, YBX2, SLC35B2, PHF19, CYRIB, SCAMP5, DSCC1, SBNO1, CCNT1, ADAM30, NSD1, SLC60A2, STARD10, TFF2, C2CD5, ACY3, EGLN2, PABPC4, KLHL30, CMTM2,
AHCTF1, B3GNT9, DNAAF5, MRLN, NPIPA6, SCAMP2, NCK1, HOXD1, SLC37A4, AP1S2, PDXP, APP, PUS1, WFDC12, CORO2B, CTTN, PPCS, SLC16A3, STYXL1, POLR3K, SNRNP25, AK1, SCGB3A1, TPT1, ESPN,
RRAD, UNC5A, DLL1, PNMA6F, NSMAF, WDR25, WARS1, DNAH14, IGSF8, FAM161A, RPLP2, AKR1D1, ECHDC3, LAGE3, DISC1, BCORL1, PCNT, XPO6, OGDHL, CA14, NADK2, CACNA1E, THPO, PWWP2A, HOXC13,
TEX15, MIS18BP1, LNPK, TNFRSF4, ATP5MC3, IRX1, AZIN1, B3GNT4, MAN1B1, CA13, SYT2, COL20A1, ORAI1, CEP295, PPP1R26, OAF, PPFIA2, ITGA7, TDRD12, LIMA1, TRIM27, PHF2, DOCK1, EIF2AK2, TACSTD2,
TPTE2, TLK2, PLXNB3, SEC14L3, PFAS, KBTBD6, LCE3C, HDAC4, ETFBKMT, SOS1, PPP1R14B, KCNN1, PDE6G, OTUD4, BLOC1S3, TP53BP2, TMEM63A, TEX12, ACAP3, PIK3AP1, ARV1, PHYKPL, SH2D5, CNNM1, CACNA1B,
AJM1, SETD4, WDR55, SOX12, CFAP68, FGF4, KRTAP10-11, VTN, KCNJ9, SACK1D, GRAPL, FAAP24, KCND3, OSGIN2, JMJD7, JMJD7-PLA2G4B, LMO1, ZRSR2, SSH2, AMELY, VCX2, VCX3A, STX2, ZNG1A, AHI1,
RADIL, ADAMTS16, PCDH8, ISYNA1, BCAT1, SACK1H, CT45A10, LRR1, B4GALT4, BNIP3L, HNF1A, MEPCE, SETD6, CCL17, SMC1B, FBXO44, U2AF2, FBLN2, LAMA5, ST6GALNAC4, DNAJB1, SLC2A8, BEND4, ZFYVE26, DHCR7,
EEF2K, CSP2, CNN2, PYDC1, SYT13, HUS1B, ARHGAP17, CENPVL1, TNFRSF21, SH3RF3, SKAP1, LGI2, CARM1, EPS15L1, TAF10, EFCAB10, METRNL, SOD1, PRKRIP1, FLVCR2, SOX21, ST3GAL5, SH2D1A, TAMM41, EDC4,
SENP3, SHC2, ZNF852, FOXK1, SDF4, ACE, THOC1, OXTR, IPO4, THAP1, CNNM2, VPS36, GYG1, NDUFAF5, ESF1, ZMYM3, CDK3, EPHB1, ENO4, LRPPRC, EOLA2, TUG1, MORC2, MORN1, C2CD2L,
SEC14L2, MAN2C1, PRELID1, RAB24, ARF4, NOTCH3, MFSD6L, SLC25A30, EPHA6, ZNF814, TBX5, VAC14, TIMM8A, AFG2A, FAM216A, VENTX, DCLK3, B3GALT6, IRF2BP2, RBM18, DOCK5, TLX3, CMC1, PAGE2B, CALHM2,
OVCH1, SRFBP1, EMID1, CGB8, SLC7A7, SGTB, QTRT1, PPIA, ULK2, ACOX1, B3GNT2, FAM86B2, FAM86B1, NRP1, ODAD1, PTCH1, CDCP1, DHRS12, ADAM33, CENPVL3, TMEM150B, SLC25A20, RPLP0, PRTG, OSGEP,
KLF9, EGR2, DNM2, E2F1, NUPR2, KASH5, RMND1, DCPH1, SLC35B3, OTOS, HMBOX1, INTS9, POTEF, FHDC1, TRAPPC9, NLGN1, TIMM13, NPIPA3, ZNF662, RAET1E, PXT1, MTUS1, CLMN, ZNF648, PRKCQ,
FOXJ2, SMCHD1, C8G, KIDINS220, ING5, KCNK5, FAM181B, STAT1, POC1B, POC1B-GALNT4, VEGFA, PPP2R2D, INSL3, SH2D4A, HOMER1, LOC102724560, IFT88, TFB1M, REPS2, PLK5, NPIPA8, GFRA3, HELQ, MRPS18C, AXIN2,
GTF2H5, SERAC1, TRIM47, RNF145, COX6A2, MFF, SOWAHB, GPR137C, CDYL2, FRRS1L, PNMA8C, ZMYND15, ALOXE3, GID4, ATPAF2, PHLDB3, TWF2, YIPF7, ADAMTSL3, CTTNBP2, ITGA9, PHAF1, FAM131B, OSMR, TCF15,
CAGE1, ZFP41, MAN1A1, CCNI, UBAP2, MIOS, PWP2, HSPB2, CACNA1G, KCNMB1, AKIP1, DENND2B, RIOX2, TEX38, CERKL, NEUROD1, SNX19, QDPR, ZNF490, SERINC5, GCHFR, PITPNM3, PRDM1, EN1, SYT17,
MTM1, PCSK6, LRRC4B, KBTBD12, SUPV3L1, AFG3L2, LUZP2, ARHGEF3, FOXN1, GPRC5C, SOX1, SLC2A4RG, MTF2, TTLL8, TXLNB, CCDC102A, IMPDH1, TOR1A, RAC2, RORA, KLHL22, PNISR, ZSCAN10, SLC41A2, ZNF516,
SVEP1, AKAP1, CLDN9, TBX21, SPATA1, EFCAB6, DENND4B, ALKBH2, COL1A2, CTAG1A, AKAP10, TELO2, SELENOF, RPH3A, CFAP410, ADGRA3, FITM2, F3, UPF1, HTR6, SPI1, SETMAR, CTAG1B, CTAG2, MED26,
TSEN54, NPLOC4, LRRC58, TAGLN2, RENBP, LZTS1, TTC17, TMEM184A, NSMF, OXER1, GP1BA, RABL2A, RALY, PLA2G2F, NAPB, ADAM10, IRS2, SLC18A2, SLC19A2, THAP11, TTC3, PIGP, HPD, ETFDH, XPNPEP1,
JAG1, CARS1, MRPS6, SLC5A3, MYNN, UBE3A, G0S2, PAM16, STT3B, TNKS2, PPP1R3D, P2RX5, PCMTD2, PUSL1, ARHGAP44, TINCR, RNF24, MGRN1, CCDC122, EXTL2, SLC30A7, OXSM, TRIM33, LNP1, TOMM70,
WDR6, LOC112694756, HSD11B2, CASTOR2, JAZF1, LEP, STAB1, PREX1, PKN2, SLC68A1, KAT2A, CDC42, SLC66A2, SORCS1, MLXIPL, DAW1, PRDX5, RHBDD3, EWSR1, SRSF12, TDRD7, SLC16A10, PLA1A, LZTR1, MARCKSL1,
CRYBG2, BHLHE40, HS2ST1, ARVCF, TCEA2, PIAS4, STK26, RRAGD, FAHD1, ARHGAP9, RSPH6A, GBGT1, SUGP2, CCDC40, GALNT15, PHLPP1, SMIM30, PRKCE, MBD3L1, PSMB10, FHIP1A, YIF1A, ICA1, CNIH2, TYSND1,
CTRB1, AZIN2, EIPR1, TM7SF2, SIVA1, RTN1, DCTD, ARMC10, NKX2-8, SNAI3, MTMR12, ZNF598, NPW, LILRA6, TAF8, FNBP1, SLC7A4, POLRMT, WNT11, ZNF347, ARG2, GNL2, ZHX3, CSPG4, ZNHIT2,
TP53INP1, NFXL1, PLCXD3, LCMT2, SMIM44, ADAMTSL4, TM7SF3, MRPL15, TMED10, CPOX, ZNF593OS, XYLB, ZXDB, CAMK2G, TAS2R42, ZBTB34, PIR, MPZ, IRAK4, PUS7L, RASGRP1, RUBCN, LIN7B, GTPBP4, ICAM2,
RBM47, CPAP, NOP2, SNX22, RNF223, CEP83, TMEM191B, USP4, TMEM135, YTHDC1, TOR4A, LSM4, ATG9B, BIRC7, TMEM80, PRDM2, UBA5, EBPL, CIMIP2A, SET, GLIPR2, RBFOX3, TOP3A, H2AC25, H2BC26,
MED25, SCYGR3, ARHGAP39, IFIT5, RASSF1, PCYT2, NME3, ZSCAN18, DAZ2, DAZ4, LENG9, TMEM134, F13A1, TMBIM6, UTP20, FBP1, OCA2, TGFA, PKDCC, BMP8A, SLC75A1, RFNG, EXOSC10, CDCA5, ZFPL1,
NECTIN1, CDCA7, CNFN, CRPPA, PAXBP1, GTF3C6, TIMM10, PAXIP1, CCDC125, TOP3B, PLCG2, CDKL2, HRURF, SORBS1, GPR158, METTL5, CCNP, GFPT1, SLC24A1, TMEM165, PHYHIPL, IARS1, NFATC2, CCDC34, OLIG2,
ANGPTL6, DCUN1D4, SERTM1, SNX14, POPDC3, NAA38, HSPB8, KICS2, CHTF8, DERPC, SUV39H2, MOB2, LY75-CD302, FREY1, UCMA, ANOS1, NAGLU, TSPAN33, MROH6, ATG14, ASPDH, JOSD2, KRTAP5-7, SLC9C2, GOLGA6L7,
HMGCLL1, SAMM50, KRT37, ETV3, DUSP29, MEGF11, RBAK-RBAKDN, MARCHF6, UBAC1, PIK3R3, TMEM268, HS3ST6, RTN4RL1, CYP4F11, ZFTA, CCDC137, MYB, MT3, TIFAB, MCUB, COG8, ABHD14A-ACY1, ADGRG2, MAFK, KMT5B

Link: https://ncbi.nlm.nih.gov/gene/388585
